MP_ABNORMAL_MATING_RECEPTIVITY
Mus musculus, MSigDB 2026.2.Mm, Mammalian Phenotype Ontology

deviation from the normal cycle or inability of females to respond favorably to males that initiate sexual behavior

Exact source: MP:0001376

Members (7):
- Arid5b (AT-rich interaction domain 5B)
- Esr1 (estrogen receptor 1 (alpha))
- Fuom (fucose mutarotase)
- Il5 (interleukin 5)
- Nhlh2 (nescient helix loop helix 2)
- Pgr (progesterone receptor)
- Vmn2r115 (vomeronasal 2, receptor 115)
